# methazolamide

Organism: Homo sapiens
Source: DSigDB
Evidence: text mining of abstracts

Genes named with it (1):
- MINDY3 (MINDY lysine 48 deubiquitinase 3): PMID 24451922, 21750646, 20637867, 24481964, 20382275, 21620713
